GO term: protein import into the intermembrane space via the disulfide relay system
Species: Caenorhabditis elegans
Database: Gene Ontology annotations
Description: The import of small cysteine-containing proteins from the cytosol across the outer mitochondrial membrane via the TOM complex driven by oxidative folding.
Identifier: GO:0160203
Synonyms: MIA pathway; mitochondrial disulfide relay system; mitochondrial intermembrane space assembly pathway
Parent terms: is a protein import into mitochondrial intermembrane space
Aspect: biological process
Evidence codes: IBA biological aspect of ancestor

Genes annotated directly (1):
- wah-1 (Pyr_redox_2 domain-containing protein): involved in, IBA
